Organism: Xenopus tropicalis
Source: Gene Ontology annotations
Aspect: biological process
Evidence codes: IEA electronic annotation

Genes annotated directly (2):
- itpk1 (inositol-tetrakisphosphate 1-kinase): acts upstream of or within, IEA
- XB5961849 (provisional ortholog of inositol-tetrakisphosphate 1-kinase): acts upstream of or within, IEA

GO term: inositol trisphosphate metabolic process
The chemical reactions and pathways involving myo-inositol phosphate, 1,2,3,4,5,6-cyclohexanehexol, with three phosphate groups attached.
Identifier: GO:0032957
Synonyms: inositol trisphosphate metabolism; IP3 metabolic process; IP3 metabolism
Parent terms: is a inositol phosphate metabolic process
